increased susceptibility to bacterial infection induced morbidity/mortality
Mus musculus (genes given as human orthologs), Harmonizome dataset MGI Mouse Phenotype Associations 2023

increased likelihood that an organism will display the expected moribund state caused by a bacterial invasion or from components of or toxins produced by bacteria (Mammalian Phenotype Ontology, MP_0009788)

Set type: phenotype
Association: gene-phenotype associations from phenotyping studies of knockout mice
Measurement: association by various assays depending on phenotype

Genes (90):
- ACE2 (angiotensin converting enzyme 2)
- ADAMDEC1 (ADAM like decysin 1)
- ADH5 (alcohol dehydrogenase 5 (class III), chi polypeptide)
- AICDA (activation induced cytidine deaminase)
- AIM2 (absent in melanoma 2)
- ANK1 (ankyrin 1)
- APCS (amyloid P component, serum)
- ASH1L (ASH1 like histone lysine methyltransferase)
- BTK (Bruton tyrosine kinase)
- C3 (complement C3)
- C4B_2 (complement component 4B (Chido/Rodgers blood group), copy 2)
- CAMP (cathelicidin antimicrobial peptide)
- CAV1 (caveolin 1)
- CBLIF (cobalamin binding intrinsic factor)
- CD1D (CD1d molecule)
- CD274 (CD274 molecule)
- CD36 (CD36 molecule (CD36 blood group))
- CD47 (CD47 molecule)
- CFTR (CF transmembrane conductance regulator)
- CLEC12A (C-type lectin domain family 12 member A)
- CLEC4D (C-type lectin domain family 4 member D)
- CLEC4M (C-type lectin domain family 4 member M)
- CR2 (complement C3d receptor 2)
- CX3CR1 (C-X3-C motif chemokine receptor 1)
- CYRIB (CYFIP related Rac1 interactor B)
- ELANE (elastase, neutrophil expressed)
- FBXO7 (F-box protein 7)
- FCMR (Fc mu receptor)
- FCN2 (ficolin 2)
- FPR1 (formyl peptide receptor 1)
- GBP3 (guanylate binding protein 3)
- GBP7 (guanylate binding protein 7)
- GPR15 (G protein-coupled receptor 15)
- GSDMA (gasdermin A)
- HAMP (hepcidin antimicrobial peptide)
- HRH1 (histamine receptor H1)
- IFIT2 (interferon induced protein with tetratricopeptide repeats 2)
- IFNAR1 (interferon alpha and beta receptor subunit 1)
- IFNG (interferon gamma)
- IFNGR1 (interferon gamma receptor 1)
- IL12B (interleukin 12B)
- IL17RE (interleukin 17 receptor E)
- IL1B (interleukin 1 beta)
- IL1R1 (interleukin 1 receptor type 1)
- IL22 (interleukin 22)
- IL23A (interleukin 23 subunit alpha)
- IL36G (interleukin 36 gamma)
- IL6 (interleukin 6)
- JAK3 (Janus kinase 3)
- LIF (LIF interleukin 6 family cytokine)
- LTA (lymphotoxin alpha)
- LTB (lymphotoxin beta)
- MAPKAPK2 (MAPK activated protein kinase 2)
- MARCHF2 (membrane associated ring-CH-type finger 2)
- MIR146A (microRNA 146a)
- MIR4435-2HG (MIR4435-2 host gene)
- MSR1 (macrophage scavenger receptor 1)
- MUC5B (mucin 5B, oligomeric mucus/gel-forming)
- NCOA3 (nuclear receptor coactivator 3)
- NFKB1 (nuclear factor kappa B subunit 1)
- NFKBIA (NFKB inhibitor alpha)
- NLRC4 (NLR family CARD domain containing 4)
- NOD2 (nucleotide binding oligomerization domain containing 2)
- NOS3 (nitric oxide synthase 3)
- PGLYRP1 (peptidoglycan recognition protein 1)
- PIAS1 (protein inhibitor of activated STAT 1)
- PILRB (paired immunoglobin like type 2 receptor beta)
- PKLR (pyruvate kinase L/R)
- PSMB10 (proteasome 20S subunit beta 10)
- RHBDF2 (rhomboid 5 homolog 2)
- RORC (RAR related orphan receptor C)
- SERPINB1 (serpin family B member 1)
- SLAMF6 (SLAM family member 6)
- SLC29A3 (solute carrier family 29 member 3)
- SLFN12L (schlafen family member 12 like)
- SNX8 (sorting nexin 8)
- SP140L (SP140 like nuclear body protein)
- STAT1 (signal transducer and activator of transcription 1)
- STAT4 (signal transducer and activator of transcription 4)
- STK38 (serine/threonine kinase 38)
- TBK1 (TANK binding kinase 1)
- TFPI2 (tissue factor pathway inhibitor 2)
- TLR2 (toll like receptor 2)
- TNF (tumor necrosis factor)
- TNFRSF1A (TNF receptor superfamily member 1A)
- TRIM38 (tripartite motif containing 38)
- TRIM8 (tripartite motif containing 8)
- TRPM2 (transient receptor potential cation channel subfamily M member 2)
- TRPV2 (transient receptor potential cation channel subfamily V member 2)
- ZNF292 (zinc finger protein 292)
